microRNA set: gephyrin clustering involved in postsynaptic density assembly (GO:0097116)
Species: Homo sapiens
Database: miEAA, GO Annotations indirect mature

microRNAs (84):
hsa-miR-1249-5p, hsa-miR-129-1-3p, hsa-miR-129-2-3p, hsa-miR-132-5p, hsa-miR-149-3p, hsa-miR-1537-5p, hsa-miR-15b-3p, hsa-miR-16-5p, hsa-miR-196a-5p, hsa-miR-2681-3p, hsa-miR-302a-5p, hsa-miR-3150b-3p, hsa-miR-3154, hsa-miR-3179, hsa-miR-3180-5p, hsa-miR-3689d, hsa-miR-3691-5p, hsa-miR-376b-5p, hsa-miR-376c-5p, hsa-miR-378a-3p, hsa-miR-382-3p, hsa-miR-3913-3p, hsa-miR-4320, hsa-miR-4434, hsa-miR-4510,
hsa-miR-4516, hsa-miR-4685-5p, hsa-miR-4688, hsa-miR-4689, hsa-miR-4710, hsa-miR-4716-3p, hsa-miR-4723-5p, hsa-miR-4728-5p, hsa-miR-4752, hsa-miR-4784, hsa-miR-498-5p, hsa-miR-5187-3p, hsa-miR-5189-5p, hsa-miR-520a-5p, hsa-miR-525-5p, hsa-miR-548ac, hsa-miR-548as-3p, hsa-miR-548bb-3p, hsa-miR-548d-3p, hsa-miR-548h-3p, hsa-miR-548z, hsa-miR-5698, hsa-miR-5703, hsa-miR-574-5p, hsa-miR-6127,
hsa-miR-6129, hsa-miR-6130, hsa-miR-6133, hsa-miR-6134, hsa-miR-615-5p, hsa-miR-616-5p, hsa-miR-627-3p, hsa-miR-6731-5p, hsa-miR-6743-5p, hsa-miR-6760-5p, hsa-miR-6770-5p, hsa-miR-6785-5p, hsa-miR-6794-5p, hsa-miR-6797-5p, hsa-miR-6798-5p, hsa-miR-6818-5p, hsa-miR-6825-5p, hsa-miR-6837-5p, hsa-miR-6851-5p, hsa-miR-6858-5p, hsa-miR-6867-5p, hsa-miR-6870-5p, hsa-miR-6883-5p, hsa-miR-6886-3p, hsa-miR-6890-5p,
hsa-miR-7106-5p, hsa-miR-7111-5p, hsa-miR-7113-5p, hsa-miR-7114-5p, hsa-miR-765, hsa-miR-7704, hsa-miR-7855-5p, hsa-miR-8056, hsa-miR-8085
